Disease: Fetal Resorption
Species: Homo sapiens
Database: DisGeNET, all sources
UMLS: C0015951
Class: Disease or Syndrome

Score 0.3 or more (2):
- CGB3 (chorionic gonadotropin subunit beta 3)
- PRL (prolactin)

Score below 0.1, mostly text-mined (6):
A2M, AMH, IL7, HAVCR2, DBA2, LINC02605
